Thiel-Behnke corneal dystrophy
Homo sapiens, Rat Genome Database disease ontology annotations

An epithelial-stromal TGFBI dystrophy that is characterized by recurrent erosions and honeycomb-shaped opacification located in the cornea, proteinaceous deposits in the anterior stroma and subepithelium, and progressive early vision loss, and has material basis in autosomal dominant inheritance of heterozygous mutation of transforming growth factor beta-induced gene located in chromosome 5q31.1, which encodes keratoepithelin. Abnormalities lead to increased protein deposition and disruption especially of Bowman's membrane of the cornea.

Identifier: DOID:0060455
Synonyms: anterior limiting membrane dystrophy type II; CDB2; CDTB; corneal dystrophy honeycomb-shaped; corneal dystrophy of Bowman layer, type II; corneal dystrophy of the Bowman layer, type 2
Parent terms: is a autosomal dominant disease; is a epithelial-stromal TGFBI dystrophy
Evidence codes: EXP inferred from experiment; IAGP association of genotype and phenotype

Genes annotated directly (2):
- TGFBI (transforming growth factor beta induced): EXP from CTD; IAGP from OMIM; IAGP from ClinVar PMID:11923233; 2 more
- TBCD (tubulin folding cofactor D): IAGP from ClinVar PMID:25741868
